# molluscum contagiosum

Organism: Xenopus tropicalis
Source: Alliance of Genome Resources disease annotations
Evidence codes: IEA electronic annotation

A viral infectious disease that results in infection located in skin, has material basis in Molluscum contagiosum virus (Molluscipoxvirus molluscum), which is transmitted by contact with the skin, and transmitted by fomites. The infection has symptom lesions which are flesh-colored with a pit in the center.

Associated genes (2):
- LOC100485927 (toll-like receptor 2 type-2): marker via orthology, IEA based on TLR2 (Hsa)
- tlr2 (toll like receptor 2): marker via orthology, IEA based on TLR2 (Hsa)

Identifier: DOID:8867
Parent terms: is a milker's nodule; is a Viral Skin Diseases
